abnormal retinal progenitor cell morphology
Mus musculus (genes given as human orthologs), Harmonizome dataset MPO Gene-Phenotype Associations

any structural anomaly of the cells that give rise to the various cells of the retina (Mammalian Phenotype Ontology, MP_0006071)

Link: http://www.informatics.jax.org/searches/Phat.cgi?id=MP:0006071
Set type: phenotype
Association: gene-phenotype associations from phenotyping studies of knockout mice
Measurement: association by various assays depending on phenotype

Genes (9):
FIGN, TLR4, MAB21L2, TP53BP2, VSX2, MYD88, E2F1, RPL24, TICAM1
